Organism: Gallus gallus
Source: Gene Ontology annotations
Aspect: biological process
Evidence codes: IBA biological aspect of ancestor; IEA electronic annotation; ISS sequence or structural similarity

Genes annotated directly (2):
- PIWIL1: involved in, ISS; IBA
- CNOT7 (CCR4-NOT transcription complex subunit 7): involved in, ISS; IEA

Genes annotated directly: involved in, IEA (7):
- A0A8V0YHR3
- AGO2 (argonaute 2, RISC catalytic component)
- AGO3 (argonaute 3, RISC catalytic component)
- EXD1 (exonuclease 3'-5' domain containing 1)
- FKBP6 (FK506 binding protein 6)
- MAEL (maelstrom spermatogenic transposon silencer)
- TRIM71 (tripartite motif containing 71)

Further genes annotated to more specific terms (229):
A0A8V0YJ04, A0A8V0YYC6, AGO1, AGO4, ARB2A, BCDIN3D, CLP1, CNOT1, CNOT8, DDX5, DDX6, DGCR8, DICER1, DNMT3A, DROSHA, EIF4G1, EIF6, FAM172BP, GPAT2, HELZ, HENMT1, HNRNPU, LIMD1, LIN28A, LIN28B,
LOC100859691, LOC107052837, LOC107053412, LOC121106732, LOC121107539, LOC121107625, LOC121113423, METTL3, MIR1-1, MIR1-2, MIR100, MIR101-1, MIR101-2, MIR103A1, MIR103A2, MIR106A, MIR107, MIR10A, MIR10B, MIR10C, MIR122-1, MIR122-2, MIR124-2, MIR124-3, MIR124A,
MIR125B-1, MIR125B2, MIR129-1, MIR129-2, MIR1306, MIR130A, MIR132A, MIR133A1, MIR133A2, MIR133B, MIR133C, MIR135A-3, MIR135A1, MIR135A2, MIR137, MIR138-1, MIR138-2, MIR1388A, MIR140, MIR141, MIR142, MIR143, MIR144, MIR145, MIR146A,
MIR146B, MIR146C-1, MIR147-1, MIR148A, MIR155, MIR155HG, MIR15A, MIR15B, MIR15C, MIR16-1, MIR16-2, MIR1662, MIR16C, MIR17, MIR1803, MIR181A1, MIR181A2, MIR182, MIR183, MIR184, MIR187, MIR18A, MIR18B, MIR190A, MIR190B,
MIR193A, MIR193B, MIR194-1, MIR196A1, MIR196A2, MIR196B, MIR199A2, MIR199B1, MIR19A, MIR19B-2, MIR19B1, MIR1B, MIR200B, MIR203A, MIR203B, MIR205, MIR205B, MIR206, MIR20A, MIR20B, MIR210A, MIR212, MIR214, MIR215, MIR216A,
MIR216B, MIR216C, MIR217, MIR218-1, MIR218-2, MIR219, MIR219A1, MIR23B, MIR24-2, MIR26A-2, MIR26A1, MIR29A, MIR29B1, MIR29B2, MIR29C, MIR302A, MIR302B, MIR302C, MIR302D, MIR30A, MIR30B, MIR30C1, MIR30C2, MIR30D, MIR30E,
MIR31, MIR32, MIR33-2, MIR338, MIR33A, MIR34A, MIR34B, MIR363, MIR367, MIR375, MIR383, MIR425, MIR449A, MIR449B, MIR449D, MIR451B, MIR454, MIR455, MIR456, MIR458, MIR458B, MIR460A, MIR460B, MIR489, MIR490,
MIR499A, MIR551B, MIR7-1, MIR7-2, MIR7-3, MIR7B, MIR9-1, MIR9-2, MIR9-3, MIR9-4, MIR92-2, MIR92A1, MIR96, MIR99A, MIRLET7A1, MIRLET7A2, MIRLET7A3, MIRLET7B, MIRLET7C, MIRLET7D, MIRLET7E, MIRLET7F1, MIRLET7F2, MIRLET7G, MIRLET7I,
MOV10, NRDE2, PARN, PLD6, PNLDC1, PUM1, PUM2, PUS10, SNIP1, SPOUT1, SRSF3, TARBP2, TDRD1, TDRD3, TDRD5, TDRD7, TDRD9, TDRKH, TERT, TNRC6A, TNRC6C, TSN, TSNAX, WTIP, XPO5,
ZC3H7A, ZCCHC11, ZCCHC6, ZNFX1

GO term: regulatory ncRNA-mediated gene silencing
A process in which an regulatory non-coding RNA molecule reduces expression of target genes. This can occur pre-transcriptionally by assembly of heterochromatin and prevention of transcription or co- or post-transcriptionally by targeting RNAs for degradation or by interfering with splicing or translation. This process starts once the inhibitory RNA molecule has been transcribed, and includes processing of the RNA such as cleavage, modifications, transport from the nucleus to the cytoplasm, loading onto the RISC complex, and the effect on transcription or translation.
Identifier: GO:0031047
Synonyms: RNA-dependent gene silencing
Parent terms: is a negative regulation of gene expression
Child terms with annotated genes: regulatory ncRNA-mediated heterochromatin formation (14); regulatory ncRNA-mediated post-transcriptional gene silencing (193); regulatory ncRNA processing (41); RISC complex assembly (9)
